Organism: Homo sapiens
Source: DSigDB
Evidence: PubChem bioassay activity

Targets (2):
- AHR (aryl hydrocarbon receptor): AhR Potency (uM) 15.3553 uM
- CYP19A1 (cytochrome P450 family 19 subfamily A member 1)

Compound: Pirimiphos-methyl
